Organism: Mus musculus
Source: Mouse Genome Informatics, Mammalian Phenotype annotations of single-gene genotypes

Genes whose perturbation gives this phenotype (11):
- Ninj2 (ninjurin 2): Ninj2<em1Cqxu>/Ninj2<em1Cqxu> PMID:36504350
- Bmal1 (basic helix-loop-helix ARNT like 1): Bmal1<tm1.2Shbi>/Bmal1<tm1.2Shbi> PMID:21966465
- Ces2a (carboxylesterase 2A): Ces2a<tm1(KOMP)Vlcg>/Ces2a<tm1(KOMP)Vlcg> PMID:37059417
- Prdx5 (peroxiredoxin 5): Prdx5<tm1Dsle>/Prdx5<tm1Dsle> PMID:29777756
- Aida (axin interactor, dorsalization associated): Aida<tm1.1Scli>/Aida<tm1.1Scli> PMID:29617643
- Fndc5 (fibronectin type III domain containing 5): Fndc5<em21Gpt>/Fndc5<em21Gpt> PMID:27504012
- 2010003K11Rik (RIKEN cDNA 2010003K11 gene): 2010003K11Rik<em1Cya>/2010003K11Rik<em1Cya> PMID:35093589
- Adipoq (adiponectin, C1Q and collagen domain containing): Adipoq<tm1Far>/Adipoq<tm1Far> PMID:16595853
- Ank2 (ankyrin 2, brain): Ank2<tm2.1Bnt>/Ank2<tm2.1Bnt> PMID:26168218; Ank2<tm3.1Bnt>/Ank2<tm3.1Bnt> PMID:26168218
- Clspn (claspin): Clspn<tm1(KOMP)Vlcg>/Clspn<+> PMID:36240068
- Lepr (leptin receptor): Lepr<db-Nokl>/Lepr<db-Nokl> PMID:34390703; Lepr<db>/Lepr<db> PMID:34390703; Lepr<db>/Lepr<db-Nokl> PMID:34390703

Phenotype: increased susceptibility to diet-induced hepatic steatosis
more likely than normal to develop diet-induced hepatic steatosis
Identifier: MP:0031269
Synonyms: decreased resistance to diet-induced hepatic steatosis; increased susceptibility to diet-induced fatty liver development; reduced resistance to diet-induced hepatic steatosis
Parent terms: is a increased susceptibility to hepatic steatosis
